# Acute post-streptococcal glomerulonephritis

Organism: Homo sapiens
Source: DisGeNET, all sources
Class: Disease or Syndrome

Score below 0.1, mostly text-mined (7):
GAPDH HLA-A MBL2 MYOM2 PRG4 SKA1 SKA2

UMLS: C0403414
